Organism: Homo sapiens
Source: Enrichr library Rummagene signatures
Set type: gene sets mined from supplementary tables of open-access papers
Resource: https://rummagene.com/

Labelled up (11):
- IHH (Indian hedgehog signaling molecule)
- PLXNA2 (plexin A2)
- CD86 (CD86 molecule)
- TNC (tenascin C)
- MEF2D (myocyte enhancer factor 2D)
- SMARCA2 (SWI/SNF related BAF chromatin remodeling complex subunit ATPase 2)
- RELB (RELB proto-oncogene, NF-kB subunit)
- NCOA1 (nuclear receptor coactivator 1)
- FOXA2 (forkhead box A2)
- MMP7 (matrix metallopeptidase 7)
- OTOF (otoferlin)

Set: PMC2805670-1477-7827-7-150.nxml--Up-regulation 2 Fold
Study: PMC2805670
